regulation of protein maturation
Rattus norvegicus, Gene Ontology annotations

Any process that modulates the frequency, rate or extent of protein maturation.

Identifier: GO:1903317
Parent terms: is a regulation of gene expression; is a regulation of protein metabolic process
Regulates: regulates protein maturation
Child terms with annotated genes: regulation of protein processing (69); negative regulation of protein maturation (24); positive regulation of protein maturation (33); regulation of protein activation cascade (1)
Aspect: biological process
Evidence codes: ISO sequence orthology

Genes annotated directly (1):
- Cdk20 (cyclin-dependent kinase 20): acts upstream of or within, ISO

Further genes annotated to more specific terms (71):
- Acp4 (acid phosphatase 4)
- Angptl8 (angiopoietin-like 8)
- Anxa2 (annexin A2)
- Astl (astacin like metalloendopeptidase)
- Bag2 (BAG cochaperone 2)
- Ccbe1 (collagen and calcium binding EGF domains 1)
- Cdh1 (cadherin 1)
- Chac1 (ChaC glutathione-specific gamma-glutamylcyclotransferase 1)
- Cln3 (CLN3 lysosomal/endosomal transmembrane protein, battenin)
- Cntn2 (contactin 2)
- Cpb2 (carboxypeptidase B2)
- Ctnnd1 (catenin delta 1)
- Ctsz (cathepsin Z)
- Cwh43 (cell wall biogenesis 43 C-terminal homolog)
- Eno1 (enolase 1)
- F12 (coagulation factor XII)
- Fmr1 (fragile X messenger ribonucleoprotein 1)
- Furin (furin (paired basic amino acid cleaving enzyme))
- Fuz (fuzzy planar cell polarity protein)
- Gas1 (growth arrest-specific 1)
- Glg1 (golgi glycoprotein 1)
- Gsk3b (glycogen synthase kinase 3 beta)
- Gsn (gelsolin)
- Hpn (hepsin)
- Hpse (heparanase)
- Ift52 (intraflagellar transport 52)
- Ift88 (intraflagellar transport 88)
- Il1r2 (interleukin 1 receptor type 2)
- Inpp5b (inositol polyphosphate-5-phosphatase B)
- Kng2 (kininogen 2)
- Ldlrad3 (low density lipoprotein receptor class A domain containing 3)
- Lrrk2 (leucine-rich repeat kinase 2)
- Mbl2 (mannose binding lectin 2)
- Mdm2 (MDM2 proto-oncogene)
- Meltf (melanotransferrin)
- Mir152 (microRNA 152)
- Mmp14 (matrix metallopeptidase 14)
- Myh9 (myosin, heavy chain 9)
- Nkd2 (NKD inhibitor of WNT signaling pathway 2)
- Nlrc4 (NLR family, CARD domain containing 4)
- Notch4 (notch receptor 4)
- Plgrkt (plasminogen receptor with a C-terminal lysine)
- Ppp1r15a (protein phosphatase 1, regulatory subunit 15A)
- Prkaca (protein kinase cAMP-activated catalytic subunit alpha)
- Prkacb (protein kinase cAMP-activated catalytic subunit beta)
- Prss37 (serine protease 37)
- Rasal2 (RAS protein activator like 2)
- Rfx4 (regulatory factor X4)
- Rhbdd1 (rhomboid domain containing 1)
- Rnf139 (ring finger protein 139)
- Rps6ka2 (ribosomal protein S6 kinase A2)
- Ruvbl1 (RuvB-like AAA ATPase 1)
- S100a10 (S100 calcium binding protein A10)
- Serpine1 (serpin family E member 1)
- Serpine2 (serpin family E member 2)
- Serpinf2 (serpin family F member 2)
- Snx12 (sorting nexin 12)
- Spon1 (spondin 1)
- Src (SRC proto-oncogene, non-receptor tyrosine kinase)
- Sufu (SUFU negative regulator of hedgehog signaling)
- Tfr2 (transferrin receptor 2)
- Thbs1 (thrombospondin 1)
- Timm17a (translocase of inner mitochondrial membrane 17A)
- Timm23 (translocase of inner mitochondrial membrane 23)
- Tmem98 (transmembrane protein 98)
- Tnp1 (transition protein 1)
- Tnp2 (transition protein 2)
- Usp17l8 (ubiquitin specific peptidase 17 like family member 8)
- Usp17la (ubiquitin specific peptidase 17-like A)
- Usp17la2 (ubiquitin specific peptidase 17-like a2)
- Usp17lh (ubiquitin specific peptidase 17 like H)
